Organism: Homo sapiens
Source: Harmonizome
Gene-disease associations curated from genetic association studies

coronary artery disease; recurrence: CETP, CYBA
  disease cluster belonging to disease group cardiovascular (Genetic Association Database)
thromboembolism, venous; c-reactive protein; pulmonary embolism: CRP
  disease cluster belonging to disease group cardiovascular (Genetic Association Database)
laryngeal neoplasm; laryngeal neoplasms; neoplasms, multiple primary: NBN
  disease cluster belonging to disease group cancer (Genetic Association Database)
polycyclic aromatic hydrocarbon-dna adducts: GSTM1
  disease cluster belonging to disease group other (Genetic Association Database)
diabetic angiopathies: MTHFR
coronary artery disease; heart failure; myocardial ischemia: ACE
  disease cluster belonging to disease group cardiovascular (Genetic Association Database)
movement disorders; rett syndrome: MECP2
  disease cluster belonging to disease group neurological (Genetic Association Database)
coronary thrombosis; myocardial ischemia: CYP2C19
  disease cluster belonging to disease group cardiovascular (Genetic Association Database)
hyperopia; microphthalmos; myopia: MFRP
  disease cluster belonging to disease group unknown (Genetic Association Database)
melanoma; neoplasm metastasis; skin neoplasms: MITF, SOX10
  disease cluster belonging to disease group cancer (Genetic Association Database)
liver cancer risk in hcv antibody-positive: ALDH2, CYP2E1
  disease cluster belonging to disease group cancer (Genetic Association Database)
peanut hypersensitivity: CD14, HLA-DRB1
hyperthermia, malignant: RYR1
  disease cluster belonging to disease group other (Genetic Association Database)
acquired immunodeficiency syndrome; disease progression: ACSM4, CCR2, CCR5, ECI2, HLA-B, VDR
  disease cluster belonging to disease group infection (Genetic Association Database)
breast and carcinoma: BCL2
  disease cluster belonging to disease group cancer (Genetic Association Database)
atrial fibrillation; brain ischemia; coronary thrombosis;: FGB
  disease cluster belonging to disease group cardiovascular (Genetic Association Database)
breast cancer recurrence: ERBB2
  disease cluster belonging to disease group cancer (Genetic Association Database)
apoplexy; cardiovascular diseases; stroke: KL
  disease cluster belonging to disease group cardiovascular (Genetic Association Database)
asthma; rhinitis, allergic, seasonal: ADRB2, IL13, IL4R, IL5, PTGDR
  disease cluster belonging to disease group immune (Genetic Association Database)
diabetes mellitus, type 2; pancreatic neoplasms: INS
  disease cluster belonging to disease group metabolic (Genetic Association Database)
achondroplasia; musculoskeletal abnormalities; osteochondrodysplasias; thanatophoric dysplasia: FGFR3
  disease cluster belonging to disease group immune (Genetic Association Database)
reduced serum c-peptide and insulin responses to an oral glucose challenge: HNF1A
  disease cluster belonging to disease group other (Genetic Association Database)
brain infarction; brain ischemia: ACE
  disease cluster belonging to disease group neurological (Genetic Association Database)
cryoglobulinemia; lymphoma: FN1
  disease cluster belonging to disease group hematological (Genetic Association Database)
head and neck neoplasms; laryngeal neoplasm; laryngeal neoplasms; neovascularization, pathologic: VEGFA
  disease cluster belonging to disease group cancer (Genetic Association Database)
liver disease, chronic and cirrhosis: CYP2C19
  disease cluster belonging to disease group other (Genetic Association Database)
atherosclerosis; dna damage; hypertension; kidney diseases: CHEK2
  disease cluster belonging to disease group cardiovascular (Genetic Association Database)
graves' disease; hashimoto's thyroiditis; primary idiopathic myxedema: SLC26A4
  disease cluster belonging to disease group immune (Genetic Association Database)
sarcoidosis, pulmonary; splenomegaly: HLA-DQB1, HLA-DRB1
  disease cluster belonging to disease group immune (Genetic Association Database)
coronary disease; coronary heart disease; thromboembolism; venous thrombosis: F5
  disease cluster belonging to disease group cardiovascular (Genetic Association Database)

Collection: GAD Gene-Disease Associations
